Organism: Homo sapiens
Source: Harmonizome dataset GeneRIF Biological Term Annotations
Set type: biological term
Association: gene-biological term associations from literature-supported statements describing functions of genes
Measurement: association by literature curation

Genes (106):
- TGFB1 (transforming growth factor beta 1)
- NOS2 (nitric oxide synthase 2)
- TLR6 (toll like receptor 6)
- MPO (myeloperoxidase)
- TNFSF13B (TNF superfamily member 13b)
- CCL2 (C-C motif chemokine ligand 2)
- HTRA2 (HtrA serine peptidase 2)
- RAPGEF3 (Rap guanine nucleotide exchange factor 3)
- CRYAB (crystallin alpha B)
- MTHFR (methylenetetrahydrofolate reductase)
- IRS2 (insulin receptor substrate 2)
- MIR106B (microRNA 106b)
- KDR (kinase insert domain receptor)
- IFNG (interferon gamma)
- PEPD (peptidase D)
- TJP1 (tight junction protein 1)
- TNFSF13 (TNF superfamily member 13)
- S100A8 (S100 calcium binding protein A8)
- MCL1 (MCL1 apoptosis regulator, BCL2 family member)
- PON1 (paraoxonase 1)
- IL18R1 (interleukin 18 receptor 1)
- TLR4 (toll like receptor 4)
- CRP (C-reactive protein)
- TLR7 (toll like receptor 7)
- VEGFA (vascular endothelial growth factor A)
- MDM2 (MDM2 proto-oncogene)
- TP73 (tumor protein p73)
- ABL1 (ABL proto-oncogene 1, non-receptor tyrosine kinase)
- TYMS (thymidylate synthetase)
- E2F1 (E2F transcription factor 1)
- CAV1 (caveolin 1)
- COL1A2 (collagen type I alpha 2 chain)
- FGA (fibrinogen alpha chain)
- NGFR (nerve growth factor receptor)
- SEMA3A (semaphorin 3A)
- NR1H3 (nuclear receptor subfamily 1 group H member 3)
- HAX1 (HCLS1 associated protein X-1)
- MIR20A (microRNA 20a)
- BCL2L2 (BCL2 like 2)
- ADAM22 (ADAM metallopeptidase domain 22)
- ITGA2B (integrin subunit alpha 2b)
- PPARG (peroxisome proliferator activated receptor gamma)
- PDCD6IP (programmed cell death 6 interacting protein)
- TNFSF10 (TNF superfamily member 10)
- OTOF (otoferlin)
- MIR17 (microRNA 17)
- COL1A1 (collagen type I alpha 1 chain)
- BCL2 (BCL2 apoptosis regulator)
- CYP2D6 (cytochrome P450 family 2 subfamily D member 6 (gene/pseudogene))
- CTSL (cathepsin L)
- ADCYAP1 (adenylate cyclase activating polypeptide 1)
- PRELID1 (PRELI domain containing 1)
- ACP1 (acid phosphatase 1)
- CTSO (cathepsin O)
- S100A9 (S100 calcium binding protein A9)
- IL10 (interleukin 10)
- AKT1 (AKT serine/threonine kinase 1)
- TLR8 (toll like receptor 8)
- APOA1 (apolipoprotein A1)
- PTTG1 (PTTG1 regulator of sister chromatid separation, securin)
- SOCS3 (suppressor of cytokine signaling 3)
- CFLAR (CASP8 and FADD like apoptosis regulator)
- TP53 (tumor protein p53)
- LTB4R (leukotriene B4 receptor)
- SIGMAR1 (sigma receptor chaperone 1)
- MAPK14 (mitogen-activated protein kinase 14)
- MET (MET proto-oncogene, receptor tyrosine kinase)
- CYP1A1 (cytochrome P450 family 1 subfamily A member 1)
- GSTM1 (glutathione S-transferase mu 1)
- PAX3 (paired box 3)
- ADAM10 (ADAM metallopeptidase domain 10)
- TXN (thioredoxin)
- TLR1 (toll like receptor 1)
- ADIPOQ (adiponectin, C1Q and collagen domain containing)
- FAP (fibroblast activation protein alpha)
- MMP9 (matrix metallopeptidase 9)
- BRCA1 (BRCA1 DNA repair associated)
- TF (transferrin)
- ABCB1 (ATP binding cassette subfamily B member 1)
- TLR2 (toll like receptor 2)
- NPPB (natriuretic peptide B)
- BACE1 (beta-secretase 1)
- ERN1 (endoplasmic reticulum to nucleus signaling 1)
- KRAS (KRas proto-oncogene, GTPase)
- IRS1 (insulin receptor substrate 1)
- HLA-A (major histocompatibility complex, class I, A)
- CDA (cytidine deaminase)
- IFNB1 (interferon beta 1)
- DIABLO (diablo IAP-binding mitochondrial protein)
- DDIT3 (DNA damage inducible transcript 3)
- TP63 (tumor protein p63)
- CDKN1A (cyclin dependent kinase inhibitor 1A)
- HGF (hepatocyte growth factor)
- NKX2-1 (NK2 homeobox 1)
- PTPN22 (protein tyrosine phosphatase non-receptor type 22)
- CD40 (CD40 molecule)
- BCL2L1 (BCL2 like 1)
- ITGB3 (integrin subunit beta 3)
- SOCS1 (suppressor of cytokine signaling 1)
- IL1B (interleukin 1 beta)
- SERPINF1 (serpin family F member 1)
- CXCL12 (C-X-C motif chemokine ligand 12)
- ADAM17 (ADAM metallopeptidase domain 17)
- CORO1A (coronin 1A)
- IGF1R (insulin like growth factor 1 receptor)
- AKAP5 (A-kinase anchoring protein 5)

Gene list: pro
